L-ascorbic acid binding (GO:0031418)
Homo sapiens, miEAA, GO Annotations indirect mature

microRNAs (1):
- hsa-miR-20a-5p
